GO term: GDP-fucose transmembrane transporter activity
Species: Xenopus tropicalis
Database: Gene Ontology annotations
Description: Enables the transfer of a GDP-fucose from one side of a membrane to the other. GDP-fucose is a substance composed of fucose in glycosidic linkage with guanosine diphosphate.
Identifier: GO:0005457
Parent terms: is a purine nucleotide-sugar transmembrane transporter activity
Aspect: molecular function
Evidence codes: IBA biological aspect of ancestor

Genes annotated directly (1):
- slc35c1 (solute carrier family 35 member C1): enables, IBA
